Gene list: excitatory synapse assembly
Species: Homo sapiens
Database: Harmonizome dataset GO Biological Process Annotations 2023
Link: http://amigo.geneontology.org/amigo/term/GO_1904861
Set type: biological process
Association: gene-biological process associations from curated gene annotations
Measurement: association by literature curation

Genes (10):
GRID2 LRRC4 NLGN1 PLXNB2 PTEN SHANK3 SRGAP2C SRGAP3 WNT5A WNT7A
